prm2
Homo sapiens, Harmonizome dataset GeneRIF Biological Term Annotations

Set type: biological term
Association: gene-biological term associations from literature-supported statements describing functions of genes
Measurement: association by literature curation

Genes (7):
- CCNA1 (cyclin A1)
- PRM2 (protamine 2)
- WNT5A (Wnt family member 5A)
- CCNB2 (cyclin B2)
- HSP90AA1 (heat shock protein 90 alpha family class A member 1)
- CCNB1 (cyclin B1)
- PRM1 (protamine 1)
